Organism: Homo sapiens
Source: Harmonizome dataset HMDB Metabolites of Enzymes
Set type: metabolite
Association: protein-metabolite associations by manual literature curation
Measurement: association by literature curation

Genes (31):
- ABO (ABO, alpha 1-3-N-acetylgalactosaminyltransferase and alpha 1-3-galactosyltransferase)
- B3GALNT1 (beta-1,3-N-acetylgalactosaminyltransferase 1 (Globoside blood group))
- B4GALNT1 (beta-1,4-N-acetyl-galactosaminyltransferase 1)
- B4GALNT3 (beta-1,4-N-acetyl-galactosaminyltransferase 3)
- B4GALNT4 (beta-1,4-N-acetyl-galactosaminyltransferase 4)
- CHPF (chondroitin polymerizing factor)
- CHSY1 (chondroitin sulfate synthase 1)
- CHSY3 (chondroitin sulfate synthase 3)
- CSGALNACT1 (chondroitin sulfate N-acetylgalactosaminyltransferase 1)
- CSGALNACT2 (chondroitin sulfate N-acetylgalactosaminyltransferase 2)
- GALNT1 (polypeptide N-acetylgalactosaminyltransferase 1)
- GALNT10 (polypeptide N-acetylgalactosaminyltransferase 10)
- GALNT11 (polypeptide N-acetylgalactosaminyltransferase 11)
- GALNT12 (polypeptide N-acetylgalactosaminyltransferase 12)
- GALNT13 (polypeptide N-acetylgalactosaminyltransferase 13)
- GALNT14 (polypeptide N-acetylgalactosaminyltransferase 14)
- GALNT15 (polypeptide N-acetylgalactosaminyltransferase 15)
- GALNT16 (polypeptide N-acetylgalactosaminyltransferase 16)
- GALNT17 (polypeptide N-acetylgalactosaminyltransferase 17)
- GALNT18 (polypeptide N-acetylgalactosaminyltransferase 18)
- GALNT2 (polypeptide N-acetylgalactosaminyltransferase 2)
- GALNT3 (polypeptide N-acetylgalactosaminyltransferase 3)
- GALNT4 (polypeptide N-acetylgalactosaminyltransferase 4)
- GALNT5 (polypeptide N-acetylgalactosaminyltransferase 5)
- GALNT6 (polypeptide N-acetylgalactosaminyltransferase 6)
- GALNT7 (polypeptide N-acetylgalactosaminyltransferase 7)
- GALNT8 (polypeptide N-acetylgalactosaminyltransferase 8)
- GALNT9 (polypeptide N-acetylgalactosaminyltransferase 9)
- GALNTL5 (polypeptide N-acetylgalactosaminyltransferase like 5)
- GALNTL6 (polypeptide N-acetylgalactosaminyltransferase like 6)
- OGT (O-linked N-acetylglucosamine (GlcNAc) transferase)

Gene list: Uridine diphosphate-N-acetylgalactosamine
Link: http://www.hmdb.ca/metabolites/HMDB00304
